# trimethyllysine dioxygenase activity

Organism: Candida dubliniensis CD36
Source: Gene Ontology annotations
Aspect: molecular function
Evidence codes: IEA electronic annotation

Catalysis of the reaction: 2-oxoglutarate + N(6),N(6),N(6)-trimethyl-L-lysine + O2 = 3-hydroxy-N(6),N(6),N(6)-trimethyl-L-lysine + CO2 + succinate.

Genes annotated directly (1):
- CD36_52680 (uncharacterized protein): enables, IEA

Identifier: GO:0050353
Parent terms: is a 2-oxoglutarate-dependent dioxygenase activity
